phospholipase activator activity
Danio rerio, Gene Ontology annotations

Binds to and increases the activity of a phospholipase, an enzyme that catalyzes of the hydrolysis of a glycerophospholipid.

Identifier: GO:0016004
Parent terms: is a lipase activator activity
Aspect: molecular function
Evidence codes: IBA biological aspect of ancestor

Genes annotated directly (1):
- apoc2 (apolipoprotein C2): enables, IBA
